Organism: Caenorhabditis elegans
Source: WormEnrichr library GO Molecular Function AutoRIF Predicted zscore
Set type: genes predicted for the term from their co-expression with genes already linked to it

Genes (200):
sipa-1, nlr-1, unc-16, snt-4, rbf-1, lgc-39, cla-1, pde-1, ilcr-1, ark-1, ccb-1, grk-1, olrn-1, Y43F8C.3, egl-2, jip-1, amt-3, ptp-1, let-526, sad-1, lin-14, inx-1, W03G11.4, gpb-1, F10E7.9,
gpa-7, ptl-1, unc-44, nhl-3, syd-2, unc-77, T12A7.2, K09F5.6, unc-13, ubc-17, F33G12.6, twk-2, Y54G2A.26, dgk-5, unc-104, F28E10.1, cpna-5, frm-7, zfh-2, ddr-2, frm-8, clip-1, max-1, DH11.5, wdfy-3,
jph-1, che-3, lst-6, nca-2, hda-4, marc-5, dop-5, F28C1.3, magi-1, ags-3, unc-41, tbc-8, tex-2, che-12, jnk-1, F57A8.1, cest-19, sma-9, C29H12.6, T13H5.1, ldb-1, ist-1, pitp-1, pqn-41, Y64G10A.7,
pac-1, frm-3, nsy-1, dgk-3, unc-1, dgk-1, plc-1, rga-6, mgl-3, bug-1, zfp-1, W05H12.1, sup-37, M03C11.1, unc-103, gar-2, pkc-1, pll-1, spc-1, mapk-15, Y39G10AR.11, din-1, nrx-1, ten-1, daf-19,
tom-1, Y73F8A.5, unc-18, nep-11, trp-2, gpcp-1, fmil-1, F32B5.7, cfi-1, qui-1, daf-3, mig-38, daf-1, sol-1, jac-1, rbc-1, camt-1, syd-1, glr-5, dpy-21, ZK287.1, trk-1, acy-1, gbb-1, unc-79,
sulp-1, egl-10, pde-3, ckr-2, abts-3, miz-1, unc-70, zag-1, R04E5.8, dyn-1, arcp-1, cbp-1, Y97E10AR.1, csnk-1, sax-7, unc-36, aex-3, clh-2, egl-30, daf-5, tag-180, T28B11.1, slo-1, egl-8, unc-80,
F54E4.3, W06H8.6, unc-31, ida-1, mfsd-6, C35E7.4, F54C8.6, rpm-1, avr-14, glc-3, egl-27, plx-2, rgs-6, ncx-4, gei-8, hmr-1, K10C3.4, unc-73, hlh-30, K05F1.6, pef-1, F26F12.3, unc-9, cah-6, lin-59,
mpz-1, ptp-3, dsh-1, tol-1, ehs-1, egl-19, unc-26, hif-1, dyc-1, nhr-88, M02E1.1, frm-1, bam-2, nhr-4, rgs-1, cls-3, nep-26, ctbp-1, unc-2, unc-10, T28D6.4, C35E7.2, madd-2, nhr-1, dip-2

Gene set: protein serine/threonine kinase activity (GO:0004674)
